Organism: Xenopus tropicalis
Source: Gene Ontology annotations
Aspect: biological process
Evidence codes: IEA electronic annotation

Genes annotated directly (1):
- axl (AXL receptor tyrosine kinase): acts upstream of or within, IEA

Further genes annotated to more specific terms (88):
LOC100494525, ctla4, bank1, mhc2-dab, btn3a2, LOC105945166, sash3, LOC116406665, LOC100486158, vtcn1.2, cblb, XB5720005, cd22, samsn1, icos, hspd1, klhl25, cd80, LOC101731430, cyrib, LOC100492877, lgals9b, hhla2, LOC101733331, LOC100497039,
igf3, hsph1, LOC100489320, ppp2r3c, LOC100495695, btn2a1, tnfrsf14, LOC116406856, inpp5d, sh3rf1, icoslg, LOC101733514, btnl8, tnfsf13, cd274, LOC100497195, LOC101733623, LOC100485233, pag1, pdcd1lg2, tp53bp1, hmces, LOC100489603, tnfaip8l2, jak3,
zfp36l2, gpr183.2, lgals9, mhc2-dcb, tnfrsf21, ptpn22, LOC108644855, LOC100496798, mhc2-daa, igf2, dock8, vtcn1, cd19, LOC108645255, LOC105945593, btn2a2, LOC101731191, LOC100496873, mhc2-dma, cd28, LOC101731445, LOC100496876, LOC100495215, LOC116406483, LOC105945712,
LOC100486763, cd86, LOC105945375, LOC105948244, ambra1, lgals9c, vsir, LOC116411566, LOC101732679, btnl10, bcl6, LOC101733573, LOC100496169

GO term: regulation of lymphocyte activation
Any process that modulates the frequency, rate or extent of lymphocyte activation.
Identifier: GO:0051249
Parent terms: is a regulation of leukocyte activation
Regulates: regulates lymphocyte activation
Child terms with annotated genes: regulation of lymphocyte differentiation (8); regulation of lymphocyte proliferation (22); regulation of T cell activation (75); regulation of B cell activation (14); negative regulation of lymphocyte activation (20); positive regulation of lymphocyte activation (30)
